PMC8390472-41598 2021 96750 MOESM1 ESM.xlsx-ST12-Unnamed 0 KLF6
Homo sapiens, Enrichr library Rummagene transcription factors

Study: PMC8390472
Set type: gene sets mined from supplementary tables of open-access papers
Resource: https://rummagene.com/

Genes (365):
KANK1, ARFGEF1, DST, KRT6A, CCR2, NBEAL2, PTEN, PSG3, HPS1, SLC12A2, XBP1, PIK3CB, FOXA2, SCRIB, SLC11A1, PF4V1, CLDN19, CASK, AXL, P2RY12, ANXA1, HRG, VPS33B, NFE2L2, COL1A1,
VWF, PTGER3, PRKG1, B4GALT1, KRT6B, ARHGAP35, CADM4, MYOF, WNT7A, APOE, C1GALT1C1, NOTCH2, FNTB, PTPN6, PARD3, SERPINE1, AJAP1, LOX, CAV1, LYN, TSPAN8, ENPP4, PDPN, CCN4, HIF1A,
ENTPD1, TYRO3, UBASH3B, FGA, CEACAM1, PTPRJ, DUOX2, GRHL3, ADRB2, SNAI2, MYOZ1, CLASP1, FER1L5, HPS5, NLRP6, FGG, PTK7, ANXA5, VKORC1, ADRA2C, ABAT, MYH2, ACTA2, PSG6, FERMT1,
ITGA2B, WNT4, LNPK, TNF, TGFB1, AGER, LYST, MSX2, F2RL3, DUSP10, GATA4, SERPINE2, ST3GAL4, PRKCA, GATA2, PROS1, PAPSS2, SMOC2, CELSR1, PRKCD, PDGFRA, MTOR, ADIPOR2, IL1A, TFPI,
TLR4, HMGCR, DUOX1, ALOX5, F11R, EPHB2, SYT11, PTK2, PLG, PLET1, GNAS, TMEFF2, KDR, REG3G, SELP, GATA1, EPB41L4B, F2RL1, HMOX1, THBD, DSP, C3, BLOC1S6, ANXA8, AJUBA,
FBLN1, CD40LG, SCNN1G, CX3CL1, PHLDB2, CNN2, MPIG6B, SERPINB2, FN1, PROZ, INSL3, MYH9, DDR1, PSG9, PRCP, TSPAN32, SRF, EGFR, CD151, TPSB2, RAB27A, KNG1, ARHGEF19, ABCC8, F13B,
PLEC, PDGFB, PTGER4, CXADR, FZD6, ACTG1, F5, COL5A1, SLC7A11, FGB, PPIA, AHNAK2, SDC4, MMP12, SMAD3, BLOC1S4, CELA2B, WNT3A, IGF1, AQP1, PPARD, WNT5A, CLDN3, DTNBP1, F12,
RAB3A, SHH, PIP5K1C, CELA2A, F13A1, JAML, SYK, GPR4, HBEGF, CLDN4, MAP3K1, TFPI2, RREB1, SDC1, F7, DMTN, FGFR1OP2, FERMT3, ITGB1, HGFAC, COL3A1, GAS6, CLDN1, TREML1, ADAMTS13,
SRSF6, PSG8, CAV3, ARHGAP24, PLAU, MERTK, ENTPD2, TRIM72, FGF10, NOG, FCER1G, MIA3, CD9, HMGB1, GP1BB, PRSS56, CD34, CFH, CEACAM5, PDGFA, TIMP1, C1QTNF1, GP5, CLASP2, TOR1A,
FGF2, ADRA2A, P2RX1, PSG4, SYT7, PEAR1, NACA, ANXA2, AP3B1, SYTL4, FZD7, PRKCQ, CEACAM6, PSG7, ADAMTS18, PAK1, F3, FGF7, APOH, SCNN1B, F11, ACVRL1, HPS4, VANGL2, TGFB2,
SERPINF2, FERMT2, THBS1, S100A9, F2R, ENG, MYH10, SERPING1, CEACAM7, COMP, FGF1, BNC1, ANXA2P2, CD44, GP6, POU2F3, TPSAB1, NDNF, MUC16, STARD13, CHURC1-FNTB, ITGB3, PLEK, KLKB1, SERPIND1,
STXBP3, WFDC1, EPPK1, MRTFA, CD109, BLOC1S3, TPM1, HPSE, PROCR, STXBP1, HRAS, REG3A, MUSTN1, CPB2, GP1BA, TNFRSF12A, FLNA, PPL, FOXC2, GPX1, ADRB1, PLA2G4A, F9, ERBB2, CFLAR,
ADTRP, NR4A3, EVL, PRKCE, CRK, CCN1, TBXA2R, GJA1, CDKN1A, DCBLD2, BLK, PLPP3, SMAD4, GP9, CXCR4, EVPL, PPARA, VIL1, SERPINA10, DRD5, VEGFB, ANO6, SLC4A1, VEGFA, F2RL2,
EXT1, HNF4A, ANXA6, P2RY1, FKBP10, UBASH3A, MYLK, CCM2L, CCL2, HPS6, CORO1B, ALOX15, SH2B3, PRDX2, F8, PF4, MACF1, F2, MMRN1, PDCD10, ANXA8L1, GNA13, F10, SERPINC1, CLEC10A,
CD36, TXK, NF1, ALOX12, KRT6C, CRP, C9, PECAM1, DYSF, PROC, PSG1, YAP1, ELK3, CARMIL2, RAP2B
